Transcription factor: NACC2 (NACC family member 2)
Species: Homo sapiens
Database: ChEA3 tissue library, lymphatic
Content: genes co-expressed with the factor in samples of this tissue

Co-expressed genes (300):
TEX101 GLT1D1 RP11-47G11.2 ABC13-47656900H15.1 C19orf48P CTD-2554C21.1 SCUBE2 ZGPAT EXTL3 LMTK1 TLR8 FSD2 PRMT3 IL6R HPS6 RABGGTB UST IRS2 KLF15 TRO NDUFS7 AP5B1 CSKMT PGLYRP1 PHB2
SCAND3 RANBP1 RPS7P11 CD302 NPM1P14 NAMPTP1 PPP1R42 IGF1R CLEC4F RP11-701H24.9 PPP1R14D HES7 IFITM10 MTHFR FAM110B RP11-77K12.1 FBXW2 REPS2 LAMA2 TMC5 AP3B2 SETP5 ATP5MK SOS2 RP11-210K20.6
TMEM107 ARHGEF11 CDC5L DKC1 SLC22A23 MPP4 SIAE MRAP2 MS4A7 AC004386.4 NFAM1 RPS10P3 FAM27E3 CDS2 GAPDHP68 CHST15 USP32 DNAJC5 GAS2L1 RP11-231C18.3 HSP90AA4P AGO4 SERBP1P1 RAB3D TRIM25
MAP2K4 PPBP INKA2 DEPTOR LLNLF-173C4.1 RACK1 GPR141 TSKU KCNAB1 TAF1D CTC1 RPL21 CLCN3P1 TIMM29 DORIP1 SMIM1 LLNLF-173C4.2 RP11-497H16.7 RP1-232L22__B.1 CUL3 RPL21P122 ATRN RNF24 PHYH SLC38A6
ATP11C C1DP1 SCARF1 WSCD1 PGR MAGED4 CEBPD ANKRD30BL NIF3L1 CFAP157 ENPEP COX7C AEBP2 MAFG RASGRP4 RP11-34P13.15 MAPK14 NPM1P33 CTAGE8 MEGF9 IL10RB MRPL37P1 DSTYK STK40 P2RY13
HTR7P1 GNL3 ARSG RAPH1 IRAK3 GCLC IGF2R LRRC4 ABCF3 AAK1 WDR37 GAA TMEM170B CCDC134 OSGIN2 FLOT2 FUT1 LIPA HIGD1A IP6K1 RPL23A CXCR2 TPST1 PRSS27 RP11-514O12.4
EEF1A1P5 SLC6A6 CTAGE15 CCAR1 MS4A6A CCNY NTAN1 B3GNT8 MAFB LITAF FOXK1 RAB31 FPR1 BLTP3A SAMD11 CLEC4E CCDC27 PADI4 SFXN5 HRH2 GATA6 KREMEN1 CH17-64J14.4 MCEMP1 RBMX
RHOBTB1 MGAM SLC49A4 EFL1P1 EXTL1 ZNF358 ZNF429 H3P6 NOP56 GP1BB C12orf57 MARCHF2 EIF4A2 CUEDC1 BMP2 RNF141 SNTB2 AC012066.1 ALG9 CLEC7A GAS7 B9D1 SCARF2 CFAP91 PDF
SLC24A4 HIPK3 ACAP3 ETS2 YIPF6 CIMAP1B TNRC18 JPH4 RP11-215G15.4 IGHV3-52 XXBAC-B562F10.12 ZNF736P8Y NLRP12 ACSL1 OR5AK4P SLC25A6P6 RP11-510I21.1 GPR173 CNN3P1 IGHV3OR16-12 WBP1L HOXD4 ZNF658B ZMYM2 SLC45A4
PTGES3P3 AP000721.4 EGFLAM UFSP1 RP11-466F5.9 PABPC1P10 TRAF6P1 RASIP1 NCAPD2P1 NOL9 SLC36A1 RP3-514P16.1 AC083899.1 DIXDC1 TMEM245 ISLR2 CD300LB PKD1P5 DYSF KLHL2 RP4-791C19.1 GRAMD4P3 U91328.2 LRP1 ZNF106
TXNL4A RP5-935K16.2 HSFX1 DUSP3 SAP30L AC020983.5 P2RY6 SPRY3 RAB6B AC016716.1 NIFKP4 IMP3P2 SORT1 UBE2W KCNMA1 AC007041.2 RP11-428G5.4 RNF5P1 RPS7P14 RP11-51L5.7 RP11-314A15.2 EXD1 ECHDC3 HNRNPA1P12 ABLIM2
ADGRL2 PLPP2 VCAM1 KCNJ5-AS1 PSTK FAM171A1 PGPEP1 TP53I11 NBPF17P PMS2P11 SEMA3D PANK2 MERTK CH507-42P11.1 RP11-435F17.1 RP1-303A1.1 CAMKK2 FBXW4P1 MBOAT4 RARA TSHZ3 ACP2 RP4-701O16.5 FCHO2 MTO1
